microRNA set: GO0060836 lymphatic endothelial cell differentiation
Species: Rattus norvegicus
Database: miEAA, miRWalk GO mature

microRNAs (1):
rno-miR-494-3p
